Toxicity of botulinum toxin type A (BoNT/A)
Homo sapiens, miEAA, miRPathDB Reactome mature

microRNAs (1):
hsa-miR-6728-3p
